Set: mitotic spindle assembly checkpoint (GO:0007094)
Species: Drosophila melanogaster
Database: FlyEnrichr library GO Biological Process 2018
Set type: genes annotated to a Gene Ontology biological process

Genes (14):
- alphaTub84B (alpha-Tubulin at 84B)
- alphaTub85E (alpha-Tubulin at 85E)
- Bub1 (Bub1 kinase)
- Bub3 (Bub3)
- BubR1 (Bub1-related kinase)
- BuGZ (Bub3 interacting GLEBS and Zinc finger domain protein)
- Chro (Chromator)
- Mad1 (Mitotic arrest-deficient 1)
- mad2 (mad2)
- Mps1 (Monopolar spindle 1)
- Mgtor (Megator)
- rod (rough deal)
- Zw10 (Zeste-white 10)
- Zwilch (zwilch)
